thiamine diphosphate biosynthetic process
Pseudomonas aeruginosa PAO1, Gene Ontology annotations

The chemical reactions and pathways resulting in the formation of thiamine diphosphate, a derivative of thiamine (vitamin B1) which acts as a coenzyme in a range of processes including the Krebs cycle.

Identifier: GO:0009229
Synonyms: thiamin diphosphate biosynthetic process; thiamin pyrophosphate biosynthesis; thiamin pyrophosphate biosynthetic process; thiamine diphosphate anabolism; thiamine diphosphate biosynthesis; thiamine diphosphate formation
Parent terms: is a thiamine diphosphate metabolic process; is a thiamine-containing compound biosynthetic process; is a organophosphate biosynthetic process
Aspect: biological process
Evidence codes: IBA biological aspect of ancestor; IEA electronic annotation

Genes annotated directly (2):
- thiL (thiamine monophosphate kinase): involved in, IBA; IEA
- thiG (thiazole synthase): involved in, IBA; IEA

Genes annotated directly: involved in, IEA (5):
thiC, PA4548, thiI, thiE, thiD
